# (+)-DOI

Organism: Homo sapiens
Source: Probes & Drugs

Targets (13):
- CHRM1 (cholinergic receptor muscarinic 1): biochemical pActivity 4.95
- CYP1A2 (cytochrome P450 family 1 subfamily A member 2): biochemical pActivity 5.05
- CYP2D6 (cytochrome P450 family 2 subfamily D member 6 (gene/pseudogene)): biochemical pActivity 4.55
- CYP3A4 (cytochrome P450 family 3 subfamily A member 4): biochemical pActivity 5.15
- HTR1A (5-hydroxytryptamine receptor 1A): biochemical pActivity 6.04
- HTR1B (5-hydroxytryptamine receptor 1B): biochemical pActivity 6.04
- HTR1D (5-hydroxytryptamine receptor 1D): biochemical pActivity 6.04
- HTR1F (5-hydroxytryptamine receptor 1F): biochemical pActivity 6.04
- HTR2A (5-hydroxytryptamine receptor 2A): biochemical pActivity 7.46
- HTR2B (5-hydroxytryptamine receptor 2B): biochemical pActivity 7.46
- HTR2C (5-hydroxytryptamine receptor 2C): biochemical pActivity 7.46
- NFKB1 (nuclear factor kappa B subunit 1): biochemical pActivity 6.12
- TSHR (thyroid stimulating hormone receptor): biochemical pActivity 5.2
